# congenital disorder of glycosylation Iu

Organism: Danio rerio
Source: Alliance of Genome Resources disease annotations
Evidence codes: IEA electronic annotation

A congenital disorder of glycosylation I that is characterized by respiratory distress and severe hypotonia at birth, severe global developmental delay, early-onset intractable seizures, myopathic fascies with craniofacial dysmorphism (trigonocephaly/progressive microcephaly, low anterior hairline, arched eyebrows, hypotelorism, strabismus, small nose, prominent philtrum, thin upper lip, high-arched palate, micrognathia, malocclusion), severe, congenital flexion joint contractures and elevated serum creatine kinase levels and has material basis in homozygous or compound heterozygous mutation in the DPM2 gene on chromosome 9q34.

Associated genes (1):
- dpm2 (dolichyl-phosphate mannosyltransferase subunit 2, regulatory): implicated via orthology, IEA based on DPM2 (Hsa)

Identifier: DOID:0080571
Synonyms: CDG1U; CDG IU; CDGIU; congenital disorder of glycosylation 1u; congenital disorder of glycosylation type 1U; congenital disorder of glycosylation, type Iu
Parent terms: is a congenital disorder of glycosylation type I; is a autosomal recessive disease
